# cobalamin transport complex

Organism: Pseudomonas aeruginosa PAO1
Source: Gene Ontology annotations
Aspect: cellular component
Evidence codes: IBA biological aspect of ancestor

Protein complex facilitating ATP-dependent cobalamin (vitamin B12) transport through inner cell membrane (periplasm to cytoplasm) in Gram-negative bacteria. In E. coli the system is composed of a periplasmic cobalamin-binding protein (BtuF), an integral membrane homodimer, BtuC, and a cytoplasmic ATP-binding homodimer BtuD.

Genes annotated directly (1):
- PA4045 (hypothetical protein): part of, IBA

Identifier: GO:1990191
Synonyms: BtuCDF complex; cobalamin-transporting BtuCDF complex; vitamin B12 transport complex; vitamin B12-transporting BtuCDF complex
Parent terms: is a ATP-binding cassette (ABC) transporter complex
